Set: extra cell division postembryonic WBPhenotype:0000358
Species: Caenorhabditis elegans
Database: WormEnrichr library Phenotypes WormBase 2018
Set type: genes associated with a phenotype

Genes (22):
- Y48G8AL.15 (nucleoside-diphosphate kinase)
- cdc-14 (Tyrosine-protein phosphatase cdc-14)
- skr-7 (Skp1-related protein)
- pop-1 (Protein pop-1)
- lin-23 (F-box domain-containing protein;F-box/WD repeat-containing protein lin-23)
- cdk-8 (Cyclin-dependent kinase 8)
- lin-35 (Retinoblastoma-like protein homolog lin-35)
- sli-1 (E3 ubiquitin-protein ligase CBL)
- lin-14 (Protein lin-14)
- lin-29 (C2H2-type domain-containing protein;Zinc finger transcription factor lin-29)
- sys-1 (Beta-catenin homolog sys-1)
- sur-5 (Acetoacetyl-CoA synthetase)
- Y65B4BL.6 ((Na+)-NQR maturation NqrM)
- mev-1 (Succinate dehydrogenase cytochrome b560 subunit, mitochondrial)
- cul-1 (Cullin-1)
- lip-1 (Dual specificity protein phosphatase lip-1)
- T25C12.11 (ncRNA)
- cki-1 (Cyclin-dependent kinase inhibitor 1)
- ham-3 (SWI/SNF chromatin-remodeling accessory subunit 1)
- dpy-22 (Mediator of RNA polymerase II transcription subunit 12)
- sop-3 (Mediator complex subunit 1;Mediator of RNA polymerase II transcription subunit 1.1)
- T25C12.12 (ncRNA)
